Organism: Macaca mulatta
Source: Gene Ontology annotations
Aspect: biological process
Evidence codes: IEA electronic annotation

Genes annotated directly (2):
- PRKN (parkin RBR E3 ubiquitin protein ligase): involved in, IEA
- RAB26 (RAB26, member RAS oncogene family): involved in, IEA

GO term: regulation protein catabolic process at presynapse
Any process that modulates the frequency, rate or extent of the chemical reactions and pathways resulting in the breakdown of a protein at the presynapse.
Identifier: GO:0140251
Parent terms: is a regulation protein catabolic process at synapse
